Gene list: regulation of cellular component biogenesis
Species: Homo sapiens
Database: Harmonizome dataset GO Biological Process Annotations 2015
Description: Any process that modulates the frequency, rate or extent of cellular component biogenesis, a process that results in the biosynthesis of constituent macromolecules, assembly, and arrangement of constituent parts of a cellular component. (Gene Ontology, GO_0044087)
Link: http://amigo.geneontology.org/amigo/term/GO:0044087
Set type: biological process

Genes (554):
ACE, ACE2, ACTR2, ACTR3, ACTR3B, ACTR3C, ACVRL1, ADD1, ADD2, AGRN, AGT, AHR, AIM2, AJUBA, ALMS1, ALOX15, AMBRA1, ANKRD27, APC, APOA1, APOD, AQP1, ARAP1, ARF6, ARFGEF1,
ARHGAP24, ARHGAP6, ARHGEF10, ARHGEF15, ARHGEF5, ARL2, ARPC1A, ARPC1B, ARPC2, ARPC3, ARPC5, ARPC5L, ASAP3, ASIC2, ATAT1, ATF7IP, ATG3, ATG5, ATP8B1, ATXN2, ATXN2L, AVIL, BAG4, BAG5, BAIAP2L1,
BAX, BBS10, BBS4, BCAS3, BCL2L11, BCLAF1, BDNF, BID, BIK, BIN3, BIRC2, BMF, BMP10, BMP7, BRAF, BRCA1, BRK1, C15orf62, CAND1, CAPG, CAPZA1, CAPZA2, CAPZA3, CAPZB, CARMIL1,
CAV1, CAV3, CBLN1, CBLN2, CCK, CCL11, CCL19, CCL21, CCL24, CCL26, CCN1, CCN2, CCR7, CDC34, CDC42, CDC42EP1, CDC42EP2, CDC42EP3, CDC42EP4, CDC42EP5, CDK5RAP2, CDKN1B, CEP295, CEP76, CHGA,
CHMP1A, CHMP1B, CHMP2A, CHMP2B, CHMP4A, CHMP4B, CHMP4C, CHMP5, CHRNB2, CLIP1, CLIP3, CLRN1, CLTRN, CLU, CNOT1, CNOT2, CNOT6, CNOT6L, COBL, COL16A1, CORO1A, CPAP, CRBN, CSF2, CSF3,
CTNNB1, CTNNBIP1, CTTN, CUX2, CXCL13, CYLD, DAB2IP, DAPK3, DDX3X, DKK1, DLC1, DLG1, DMTN, DNAJA4, DNAJB1, DNAJB2, DNAJB6, DNAJB8, DNAJC15, DNM1L, DPYSL3, EDN1, EFNA5, EIF2AK2, EIF4EBP1,
ELAPOR1, EML2, EPB41L5, EPHA1, EPHA2, EPHA3, EPHB1, EPHB2, EPHB3, EPS8, EPS8L1, EPS8L2, ESPN, EVI5, EVI5L, EVL, F2RL1, FAF1, FAM110C, FARP2, FAS, FBLIM1, FER, FES, FHOD1,
FHOD3, FKBP4, FMN1, FNBP1L, FOSL1, FUZ, FZD5, GAP43, GHRL, GHSR, GJA1, GPM6A, GPM6B, GPR65, GPRASP3, GRB2, GREM1, GRIN1, GSK3B, GSN, H3-4, HAP1, HAS3, HAX1, HCFC1,
HCK, HDAC2, HDAC6, HEY2, HJURP, HMGB1, HNF1A, HNF1B, HRAS, HRG, HRK, HSPA2, HYAL1, ICAM1, ICE1, IDE, IFT140, IFT20, IFT54, IFT88, IL5, INPP5J, INPP5K, INS, INSIG1,
INSM1, IQGAP2, IRF8, ITGB1BP1, JCHAIN, JMY, JUN, KANK1, KDR, KIF14, KIF9, KIRREL1, KISS1R, KIT, KLF5, KLHL41, LATS1, LCAT, LCMT1, LCP1, LDB2, LDLRAD4, LIMK1, LIMS1, LMO4,
LMOD1, LMOD2, LMOD3, LRRC4B, MACF1, MALSU1, MAP3K1, MAP3K7, MAPRE1, MAPT, MECP2, MED25, MEF2C, MIEF2, MIEN1, MITF, MLST8, MMP1, MMP14, MMP3, MPP7, MTOR, MTSS1, MUSK, MYADM,
MYLK3, MYO10, MYO1C, MYO3A, MYO3B, MYOC, NAPA, NCK1, NCK2, NCKAP1, NCKAP1L, NECTIN1, NEDD4L, NEURL1, NF2, NKX2-5, NLGN1, NLGN2, NLGN3, NOTCH1, NOX4, NPHS1, NPM1, NR1H2, NRXN1,
NRXN3, NUDT16, ODAD3, OPRD1, ORMDL1, ORMDL2, OXT, OXTR, PAK1, PAK3, PALM, PAN3, PARK7, PARP10, PATL2, PAXIP1, PDCD6IP, PDLIM5, PEX14, PEX5, PFN1, PFN2, PIEZO1, PINK1, PKP2,
PLA2G6, PLD1, PLEK, PLK1, PLK2, PLK4, PLXNB3, PMAIP1, PMEPA1, PODXL, PPFIA1, PPM1A, PPM1E, PPM1F, PPP1R16B, PREX1, PRKAA1, PRKACA, PRKCA, PRKCD, PRKCE, PRKCH, PRKCZ, PRKN, PROX1,
PSEN2, PSMC5, PSRC1, PTEN, PTGER4, PTK2, PTK2B, PTPRJ, PYCARD, RAB17, RAB1B, RAB33A, RAB33B, RAB5A, RAB7A, RABGAP1, RAC1, RAC2, RACK1, RAF1, RALA, RALB, RAP1A, RAP1B, RAP1GAP,
RAPGEF1, RAPGEF2, RAPGEF3, RASA1, RB1, RCC2, RDX, REST, RGCC, RGS2, RHOA, RHOD, RHOG, RHOQ, RICTOR, RNF4, RNF5, ROBO2, ROCK1, ROCK2, RPL13A, RRN3, S100A10, S1PR1, SACS,
SAMD8, SAR1A, SCFD1, SCIN, SDC1, SDC4, SDCBP, SEC24B, SELP, SENP6, SERPINF2, SETX, SFRP1, SGSM3, SH3GLB1, SH3YL1, SHANK1, SHANK3, SHQ1, SIRT2, SIX1, SIX4, SLAIN2, SLC39A12, SLC9A1,
SLIT1, SLIT2, SMAD3, SMAD6, SNAI1, SNAI2, SNCA, SNCAIP, SNX9, SORBS3, SORL1, SOST, SOX9, SPICE1, SPIDR, SPIRE1, SPIRE2, SPTA1, SPTAN1, SPTB, SPTBN1, SPTBN2, SPTBN4, SPTBN5, SRC,
SRF, SRGAP2C, SRPX2, SSH1, SSH2, SSH3, STAM, STMN1, STMN2, STUB1, STX18, STX1A, STX1B, STXBP1, STXBP6, SUMO1, SVIP, SYNDIG1, SYNPO, TAC1, TACR1, TACSTD2, TAF1, TAL1, TBC1D1,
TBC1D10A, TBC1D10B, TBC1D10C, TBC1D13, TBC1D14, TBC1D15, TBC1D16, TBC1D17, TBC1D19, TBC1D2, TBC1D20, TBC1D21, TBC1D22A, TBC1D22B, TBC1D24, TBC1D2B, TBC1D30, TBC1D5, TBC1D7, TBC1D8, TBC1D9B, TBCD, TBX20, TEK, TENM1,
TGFB1, TGFB3, TGFBR1, THBS1, THBS2, THRA, TMC8, TMOD1, TMOD2, TMOD3, TMOD4, TMSB10, TMSB4X, TMSB4Y, TNF, TP53, TPM1, TPPP, TPR, TRIM27, TRIM37, TRIM9, TRIOBP, TSC1, TSG101,
TWF1, TWF2, TWIST1, UBE2V2, UNC13B, USP17L2, USP6NL, VASP, VCP, VDAC2, VDAC3, VEGFA, VIL1, VILL, VPS16, VPS18, VPS41, VPS4B, WASF2, WASHC1, WASL, WDPCP, WNT1, WNT10B, WNT11,
WNT4, WNT5A, WNT7A, XAF1
